Organism: Homo sapiens
Source: ChEA3 tissue library, lung
Content: genes co-expressed with the factor in samples of this tissue

Co-expressed genes (300):
FTH1P8, FTH1P23, FTH1P7, FTH1P20, ZNF345, FTH1P12, FAM178B, PRR34, LRMDA, AL645728.1, LRRC34, WDR83OS, AIG1, B3GALT1, ACER1, GALNTL5, FTH1P4, AL365202.1, FTH1P16, BEX5, FTH1P15, MAP1LC3B2, AGXT, PUS3, TMSB4XP4,
OTUD6A, TMSB4XP2, TRAPPC4, UQCR11, RP11-1113L8.6, GS1-124K5.2, NDUFV2P1, RP11-599B13.6, RP11-175B9.3, MICOS13, PTRH1, POLR2G, CTD-3035D6.1, HIKESHI, GALK2, TCEAL8, ISCA2, TRAPPC5, FTH1P11, IMMP1L, PET100, THYN1, ASTE1, BUD31, ZNF157,
FTH1P10, UQCC4, RAMACL, SAA2-SAA4, RRN3P1, PPIAP22, AC010091.1, DAD1, TRGJP1, SLC12A3, AC245100.1, COPS8, MDP1, CDH12, NBR2, RSBN1L, COPS9, PSPHP1, NDUFC1, ANXA2R, RP11-288E14.2, MTRNR2L2, TRAPPC2B, RPS2P32, AL353898.1,
LETM2, CATSPERB, LDHAP4, RAC1P2, RPL21P122, MRLN, NBDY, BEX2, OCIAD2, CTD-2521M24.13, CEP57L1, NOSIP, PDE6D, CDA, MRPL22, RPL10P15, SMIM7, AL049794.1, NR1I3, RPS3AP47, PRR19, SNRNP35, TMEM60, MCEE, RP11-383G6.4,
HNRNPA1L3, RP3-499B10.3, APOC1P1, FYRD1, CH17-472G23.2, MRPL34, VCF1, KLKP1, RP11-583F2.1, ACTG1P9, NCK1, NUDCD2, FTLP2, HARBI1, KCP, BEX4, ANAPC11, INGX, RP11-177B4.1, TRBJ1-1, TCEAL9, RP11-178C3.1, PGAM1P5, RPS3AP49, SLC25A53,
SAA4, USE1, ANKRD45, NDUFA13, TMA16, GPAA1P2, TMEM179B, SMYD3, COXFA4, TMEM255B, GOLGA6L1, FTH1P3, ST20-MTHFS, RAB38, C15orf61, EEF1A1P3, MPV17, PSMA2, SLC24A2, MRPS18C, RP11-805L22.2, CTC-575D19.1, STAG3L4, RPL23AP97, ALG5,
ANAPC13, BMS1P16, EEF1AKMT1, WDR83, TRNAU1AP, FAUP1, METTL6, RPS27P29, FTH1P21, AC016708.2, RP11-208G20.2, TSC22D1, TRPT1, TPTE2P6, SKP1, ANAPC10, COMMD1, DEMA1, AC241377.1, LIN7B, CH17-124M20.1, RP11-164N20.2, GPX4, COMMD9, SFT2D1,
ALG13, RRN3P2, CAPZA2, CKLF, AL596220.1, RPL7P32, ZFAND2A, NAA38, MRPS18A, XXBAC-BCX105G6.12, LY96, OSER1, RP11-49K24.6, KLC3, CCDC157, MRPL54, HUS1, TIMM22, MIF, RP11-104G3.7, MPC1, CCDC159, MRPL32, UBE2D4, CLUL1,
RP11-518K17.4, PPIAP31, TNFRSF6B, CTD-2370N5.3, RPL21P11, COX14, RP11-270C12.3, KCNJ14, TZMP1, H3-5, DHRS7B, BX255923.2, PHF7, PPIAP21, NDUFAB1, RP4-765C7.2, KCNC2, RPS11P7, C14orf119, GPS2P1, HNRNPA1P8, EXOSC1, AC009967.3, TPMTP1, COA3,
YWHAEP7, ATP6V1G1, BCAS2, MRPL55, ZNF596, RP11-119H12.1, TH, AC241585.1, SLC22A11, POLR1F, TFR2, RP11-386I23.1, RP11-154D3.1, RP11-646D13.1, RP11-465B22.3, UBBP4, MTHFS, RPL23AP65, AC093826.1, FHIT, MTLN, FFAR1, STYXL1, FARS2, WASHC3,
ADIRF, PSMA1, VAMP8, RPL7P6, CUTA, DPY30, CRIPTO3, MPLKIP, MAGIX, RP11-339B9.1, NXT1, FAM163A, MRPL36, ZNF22, ATP5PF, AC010287.1, SIGLEC8, AC069542.1, RP11-613M5.2, GTF2IRD2P1, ST7, WFDC3, C19orf53, MTRES1, ARL16,
TMSB4XP8, AC107081.1, CH17-13I23.3, TNFSF4, RP13-512J5.1, PSMG3, LURAP1, TECRP1, AC005281.1, NEDD8, LDHAL6A, RP11-347J14.4, THAP6, RP11-16F15.2, TBXA2R, PGCKA1, ZNF843, MED4, TAC4, RPL23AP38, TMEM160, RPP21, RGPD3, RP4-756H11.5, KRTAP4-3

Transcription factor: ZNF846 (zinc finger protein 846)
